Disease: Digital Arthropathy-Brachydactyly, Familial
Species: Homo sapiens
Database: Rat Genome Database disease ontology annotations
Identifier: DOID:9006934
Synonyms: FDAB
Parent terms: is a brachydactyly; is a osteoarthritis
Evidence codes: EXP inferred from experiment; IAGP association of genotype and phenotype

Genes annotated directly (1):
- TRPV4 (transient receptor potential cation channel subfamily V member 4): EXP from CTD; IAGP from ClinVar; IAGP from OMIM; 1 more
